Acanthamoeba Keratitis
Homo sapiens, DisGeNET, all sources

UMLS: C0000880
Class: Disease or Syndrome

Score 0.1 to 0.3 (1):
- TLR4 (toll like receptor 4)

Score below 0.1, mostly text-mined (21):
- ARSA (arylsulfatase A)
- BAK1 (BCL2 antagonist/killer 1)
- FN1 (fibronectin 1)
- CXCL2 (C-X-C motif chemokine ligand 2)
- TNC (tenascin C)
- CXCL8 (C-X-C motif chemokine ligand 8)
- IL10 (interleukin 10)
- TLR2 (toll like receptor 2)
- IL22 (interleukin 22)
- DEFB103B (defensin beta 103B)
- DEFB103A (defensin beta 103A)
- ERVK-7 (endogenous retrovirus group K member 7)
- ERVK-8 (endogenous retrovirus group K member 8, envelope)
- DEFB109B (defensin beta 109B)
- ERVK-10 (endogenous retrovirus group K member 10)
- ERVK-9 (endogenous retrovirus group K member 9)
- ERVK-21 (endogenous retrovirus group K member 21, envelope)
- ERVK-18 (endogenous retrovirus group K member 18)
- ERVK-25 (endogenous retrovirus group K member 25)
- ERVK-24 (endogenous retrovirus group K member 24)
- ERVK-19 (endogenous retrovirus group K member 19, envelope)
